Organism: Homo sapiens
Source: Harmonizome dataset TargetScan Predicted Conserved microRNA Targets
Set type: microRNA
Association: target gene-microRNA associations predicted using conserved miRNA seed sequences
Measurement: association by computational motif search

Genes (274):
ATM, PHF20L1, HLF, HSF5, FGF1, FBXL3, ZNF367, EPB41L1, PHC3, ERI1, HEATR5A, MAP7D1, FAM3C, XYLT2, SH3BP4, CREBL2, TRAPPC8, NEDD9, ATXN1, HMBOX1, MYLK, MAP3K1, DICER1, PARD6B, THBD,
PATJ, DDX18, RAB11FIP2, NCOA1, RUNX1, MAPK4, ZCCHC3, KCNH7, TMEM170B, GIGYF1, LRRFIP1, SOX6, IRF2, ZFP62, PTP4A3, TIMCC, KPNA6, GCLC, INPPL1, BRWD1, PDE4D, ABTB2, ORAI3, VMA21, HIF1A,
ELOVL1, KLHL20, KCNA1, SLC50A1, TBPL1, BEND3, SMAP2, ETV6, DAAM2, TTPAL, RABGAP1, SMAD2, KCNJ2, MBOAT2, FRYL, HSF2, NEDD4, PDZD2, HMGCS1, CNTNAP1, TNFAIP3, CCN2, TLL2, KIAA0513, C22orf31,
CIMIP2B, FRS2, NEO1, RNF4, ADD3, ANKRD13C, FNDC3B, MACIR, PSD3, CDK19, XYLT1, PHF19, SORBS2, BTG3, KCMF1, AEBP2, FNBP1, LSM14B, SLC12A6, TWF1, IGF1, ENDOD1, ENC1, ASXL2, RORA,
NXT2, HCFC2, CLCC1, DIRAS2, NOTCH2, EXPH5, PTGFRN, GNPDA2, THBS1, KDM5B, BRWD3, FBXO28, MBNL1, CEMIP2, OSBP2, LMO4, F3, FAM229B, FOXH1, SUCO, PKNOX1, TENM3, ATXN1L, CEP85L, TEX2,
UBTD2, HEG1, USP24, UHMK1, DIP2C, RAB5C, FCHSD2, BHLHE22, ATP13A1, STK4, SIX3, TRIOBP, NRG1, CCND2, PHF2, MEF2D, OTX1, TMEM248, NACC1, AKR1D1, TPM3, CDK2, ZCCHC24, ZCCHC4, PSME3IP1,
MDGA1, ATXN7L1, OLFML2B, RAB22A, SLC6A6, SIK3, MAP3K20, SAR1A, DPP10, ESR1, SMARCC2, SIM2, SEC14L3, TENM4, ZSCAN30, CRIM1, CLIP3, SNRK, MARCHF5, RGS4, TRIB2, CLCN4, DOCK4, CCDC88A, ZBTB4,
ALCAM, UNG, NDFIP1, SLC35E1, KIT, SYNCRIP, CTDSPL, PIAS3, IGF2BP2, PDE1B, ATP8A1, YWHAB, ADAMTS9, LIN54, TAOK1, PAPPA, HTR1D, ZNF280C, KDM2A, LAT, C1orf21, NOS1, YBX3, ADAT2, TNRC6B,
FOSL2, NIPAL3, KCTD16, SATB1, SH3KBP1, NR1H2, BBX, KLHL3, HMG20B, MAPK1IP1L, JAKMIP3, CSRNP3, CDH6, RIMKLA, UBE2Z, ANKRD50, OCRL, NREP, ZBTB47, ROBO2, MYO1C, NUFIP2, KHDC4, LIN28A, CADM2,
CORO2A, UQCRB, FGFR3, NAA50, KLHL15, ISM1, NCOA2, INO80D, FAM216B, ZC3H12C, OSTM1, CAMKK2, ANK3, TRIM2, RCOR1, CACNB3, EHMT1, PLEKHA6, STAM2, NFAT5, TLL1, CANX, LIF, RLIM, RASAL2,
NR3C1, ZNF704, JMY, HIPK2, SLC1A2, PRTG, UBE2G1, NACC2, AGPAT3, LPP, FKBP5, POU2F1, DCTN5, IGSF3, ZBTB44, GIGYF2, MTF1, SMG1, NKTR, ANKRD52, ZNF275, NAV1, DSC3, ZNF618

Set: hsa-miR-4735-3p
Link: http://www.targetscan.org/cgi-bin/targetscan/vert_70/targetscan.cgi?mirg=hsa-miR-4735-3p
